# branched-chain amino acid biosynthetic process

Organism: Pseudomonas aeruginosa PAO1
Source: Gene Ontology annotations
Aspect: biological process
Evidence codes: IEA electronic annotation

The chemical reactions and pathways resulting in the formation of amino acids containing a branched carbon skeleton, comprising isoleucine, leucine and valine.

Genes annotated directly: involved in, IEA (4):
ilvC ilvH ilvI ilvD

Further genes annotated to more specific terms (15):
- ilvA2 (threonine dehydratase)
- PA2035 (thiamine pyrophosphate protein)
- leuB (3-isopropylmalate dehydrogenase)
- PA4180 (acetolactate synthase)
- leuD (isopropylmalate isomerase small subunit)
- asd (aspartate-semialdehyde dehydrogenase)
- PA3506 (hypothetical protein)
- gcl (glyoxylate carboligase)
- ilvE (branched-chain amino acid aminotransferase)
- leuC (3-isopropylmalate dehydratase large subunit)
- ilvA1 (threonine dehydratase)
- leuA (2-isopropylmalate synthase)
- PA1417 (hypothetical protein)
- PA1217 (2-isopropylmalate synthase)
- aruI (hypothetical protein)

Identifier: GO:0009082
Synonyms: branched chain family amino acid anabolism; branched chain family amino acid biosynthesis; branched chain family amino acid biosynthetic process; branched chain family amino acid formation; branched chain family amino acid synthesis
Parent terms: is a branched-chain amino acid metabolic process; is a carboxylic acid biosynthetic process
Child terms with annotated genes: L-leucine biosynthetic process (6); L-valine biosynthetic process (11); L-isoleucine biosynthetic process (3)
